# Mycoplasma pneumonia

Organism: Homo sapiens
Source: DisGeNET, all sources
Class: Disease or Syndrome

Score below 0.1, mostly text-mined (43):
IL10 TNF CD276 IL6 CRP CSF2 IL17A ATF3 CCR4 CSF3 CTNNB1 CTSL CYP1A1 ACE EGR1 GSTM1 HMGB1 HPR IL1B IL4 IL18 IRAK1 LSAMP MPO MPZ
NOS3 CCL5 SELE SNAI1 THBD TNNI3 VEGFA ABCG1 HDAC5 MPHOSPH6 MTHFS CLEC5A LAMP3 TIPE2 TNFRSF13C MIR146A MIR222 MIR29C

UMLS: C0032302
